# chromosome separation

Organism: Drosophila melanogaster
Source: Gene Ontology annotations
Aspect: biological process
Evidence codes: IGI genetic interaction; IMP mutant phenotype

The cell cycle process in which paired chromosomes are detached from each other. Chromosome separation begins with the release of cohesin complexes from chromosomes; in budding yeast, this includes the cleavage of cohesin complexes along the chromosome arms, followed by the separation of the centromeric regions. Chromosome separation also includes formation of chromatid axes mediated by condensins, and ends with the disentangling of inter-sister catenation catalyzed by topoisomerase II (topo II).

Genes annotated directly (4):
- glu (gluon): involved in, IGI with MRG15, Cap-H2 PMID:23821596
- Cap-D3 (Chromosome associated protein D3): involved in, IGI with Cap-H2 PMID:23821596
- Cap-H2 (Chromosome associated protein H2): involved in, IGI with glu, MRG15 PMID:23821596; IGI with Cap-D3 PMID:23821596; IMP PMID:23821596
- MRG15 (MORF-related gene 15): involved in, IGI with glu, Cap-H2 PMID:23821596; IMP PMID:23821596

Further genes annotated to more specific terms (7):
barr, gammaTub23C, Mer, pim, Sse, tef, thr

Identifier: GO:0051304
Parent terms: is a cell cycle process; part of chromosome segregation
Child terms with annotated genes: mitotic sister chromatid separation (5); meiotic chromosome separation (3)
